GO term: attachment of GPI anchor to protein
Species: Macaca mulatta
Database: Gene Ontology annotations
Description: A transamidation reaction that results in the cleavage of the polypeptide chain and the concomitant transfer of the GPI anchor to the newly formed carboxy-terminal amino acid of the anchored protein. The cleaved C-terminal contains the C-terminal GPI signal sequence of the newly synthesized polypeptide chain.
Identifier: GO:0016255
Parent terms: is a protein maturation; part of GPI anchored protein biosynthesis
Aspect: biological process
Evidence codes: IBA biological aspect of ancestor; IEA electronic annotation

Genes annotated directly (5):
- PIGU (phosphatidylinositol glycan anchor biosynthesis class U): involved in, IEA; IBA
- PIGT (phosphatidylinositol glycan anchor biosynthesis class T): involved in, IEA; IBA
- GPAA1 (glycosylphosphatidylinositol anchor attachment 1): involved in, IBA; IEA
- PIGK (phosphatidylinositol glycan anchor biosynthesis class K): involved in, IEA; IBA
- PIGS (phosphatidylinositol glycan anchor biosynthesis class S): involved in, IBA; IEA
